Gene set: MP_ABNORMAL_TUNNEL_OF_CORTI_MORPHOLOGY
Species: Mus musculus
Database: MSigDB 2026.2.Mm, Mammalian Phenotype Ontology
Description: any structrual anomaly of the triangular, fluid-filled space normally found between the inner and outer rows of supporting pillar cells in the organ of Corti
Exact source: MP:0013808

Members (9):
Slc12a2, Slc44a2, Atp2b2, Tub, Pcdh15, Pou4f3, Pou1f1, Ildr1, Fgfr3
